Organism: Homo sapiens
Source: ChEA3 tissue library, skin
Content: genes co-expressed with the factor in samples of this tissue

Co-expressed genes (300):
IGF2BP1, TICRR, ZNF687, PCDHA11, CELSR3, ADD2, CBX2, IGF2BP3, RP11-667M19.9, RCOR2, TRIM28, CECR2, ACVR2B, TRIM71, PHF21B, SALL4, ARID3B, AC124312.1, PDE9A, OGDHL, PFAS, SMARCD1, SALL2, CAMKV, LIN28B,
CAD, SPINDOC, PDZD4, LIN28A, PCDHAC1, KDM1A, UNC13A, PELP1, BEND4, SPRY4, ADGRV1, PLCG1, SNRPN, PHC1, PHC1P1, ZNF695, GRAMD1A, FAM131B, ZMYM3, PDPR, RIMS4, GRID2, DDX11, BRSK1, ACIN1,
CRIP3, KIF5C, BNIP3P9, KIF1A, VRTN, SEPHS1, ILF3, ZNF589, SCAMP5, TUBB2B, USP44, CALB1, LIG3, CBS, UNC5D, CRIPTO, SNAI3, YBX2, SLC45A3, N4BP3, ORC1, TMEM178B, SUGP2, MED22, KNOP1,
NR6A1, MSH6, SYT6, SYNGAP1, BUB1B, LLGL1, RAB17, NIPSNAP1, WDR6, GCN1, MSH2, ZDHHC19, NMRK2, KIRREL2, GTPBP1, GALNT17, NKAIN1, SMARCA4, ZIC3, TKT, SYT1, MTA1, ARVCF, TENM3, CCAR2,
ZIC5, CRMP1, TUNAR, SNRPA, DNMT3B, NASP, ADGRL1, PSIP1, JPH3, HTR7, ZMYND8, BCL9, EHMT2, CRYGEP, ETV4, SLC25A29, FGFR4, AASS, KIF21B, RBM12, GABRQ, LRP8, PODXL, TCOF1, AEN,
TAFA4, ZFP42, FAM169A, RP5-1155K23.4, AKAP8L, CENPVL1, RP11-141O19.1, PATZ1, PRMT1, EHMT1, OBSL1, ZIC2, OTX2, SMG5, ANKRD24, RAB15, TEAD2, TTI1, FZD5, TET1, ZSCAN10, CHRNB2, RFWD3, GABRB3, GAL3ST3,
VWDE, HIP1, YPEL4, KLKB1, CTD-2561J22.2, CEP85, HCFC1, MCRIP2P1, SYMPK, ZNF609, L1TD1, RP11-344E13.1, C13orf42, NLN, CHD4, SCN4A, CARHSP1, ZBTB12, VASH2, CACNA1I, CHAF1A, C16orf96, PIF1, KCNQ2, ALPL,
RP11-554D14.2, SND1, MAGEL2, PTPRS, NLGN4X, SLC7A3, CHST4, GOLGA2P7, MCM5, TTLL4, B4GALNT4, TCF3, CACNG5, CCDC92B, NACC1, EXTL3, NFE2L3, PRSS44P, DLG4, MEX3A, NNAT, KLHDC7A, ANKRD18CP, ZNF423, ENHO,
OAZ2, ZDHHC22, LPCAT1, SF3B3, KLHL23, CNMD, PPP1R26, WSCD1, ZNF551, INTS1, POLR1A, GABRA5, HPN, TRAF4, MAPK8IP1, TRIM24, ARHGAP19, PODXL2, ACACA, PDCD11, SEMA6A, ENTREP2, PROKR1, JPH4, DPYSL3,
XPO5, ARAP3, DHX30, MDN1, PPM1E, RCC2, AKAP1, URB1, C19orf84, CELF1, JARID2, GPR19, RP11-240B13.2, MSANTD3-TMEFF1, CNTNAP2, COL9A3, SYT3, ZNF646, DCAF15, SOX13, SNRNP200, HIC2, ZNF48, RP11-420K14.3, RP11-255A11.4,
KIFC1, KCNG3, PROM1, POLE, LHFPL4, NUP205, FREM2, CARM1, MSX2P1, ADCY5, RBM15, RNPS1, PTBP1, EWSR1, POLD1, CRABP1, RBM14, QSOX2, ANAPC1, SLC29A2, SINHCAF, MED12L, FGFBP3, STRN4, COL26A1,
LMNB1, SLC2A3, CLDN6, TERF1, PRRC2A, RNF2P1, DHX37, LRRN1, PRDM14, TMEM132B, RAC3, PRSS50, YEATS2, SMO, CHD8, SETDB1, HNRNPL, PRSS46P, MYH10, CHST8, ANKRD13B, POLR3G, RASL11B, DHX34, EPHA1

Transcription factor: ZNF496 (zinc finger protein 496)
